Transcription factor: SRSF4 (serine and arginine rich splicing factor 4)
Species: Homo sapiens
Database: TransmiR v3, ChIP-seq

Level 1: binding at a predicted promoter (22):
- hsa-mir-10396a
- hsa-mir-10396b
- hsa-mir-10401
- hsa-mir-12136
- hsa-mir-130b
- hsa-mir-17
- hsa-mir-18a
- hsa-mir-19a
- hsa-mir-19b-1
- hsa-mir-20a
- hsa-mir-301b
- hsa-mir-3187
- hsa-mir-3190
- hsa-mir-3648-1
- hsa-mir-3648-2
- hsa-mir-4292
- hsa-mir-663a
- hsa-mir-6724-1
- hsa-mir-6724-2
- hsa-mir-6724-3
- hsa-mir-6724-4
- hsa-mir-92a-1

Level 2: binding at a promoter supported by high-throughput data (7):
hsa-mir-1292, hsa-mir-6515, hsa-mir-3680-2, hsa-mir-647, hsa-mir-1914, hsa-mir-6775, hsa-mir-4485
